# Angiotensin Metabolism

Organism: Mus musculus
Source: SMPDB, Enrichment Map gene sets
Note: members projected from human orthologs

Genes (2):
- Agt (angiotensinogen)
- Ace (angiotensin I converting enzyme)

Identifier: SMP0000587
